Set: High Mobility Group A
Species: Homo sapiens
Database: Enrichr library Enrichr Users Contributed Lists 2020
Set type: gene lists contributed by users
Resource: https://maayanlab.cloud/Enrichr

Genes (24):
- PMEPA1 (prostate transmembrane protein, androgen induced 1)
- CGB7 (chorionic gonadotropin subunit beta 7)
- IL1B (interleukin 1 beta)
- CXCL3 (C-X-C motif chemokine ligand 3)
- BIRC3 (baculoviral IAP repeat containing 3)
- TGFBI (transforming growth factor beta induced)
- PTGS2 (prostaglandin-endoperoxide synthase 2)
- CGB5 (chorionic gonadotropin subunit beta 5)
- NFKBIA (NFKB inhibitor alpha)
- LHB (luteinizing hormone subunit beta)
- COL4A1 (collagen type IV alpha 1 chain)
- TRAF1 (TNF receptor associated factor 1)
- IL6 (interleukin 6)
- KYNU (kynureninase)
- SERPINE1 (serpin family E member 1)
- CSF2 (colony stimulating factor 2)
- CGB3 (chorionic gonadotropin subunit beta 3)
- CXCL1 (C-X-C motif chemokine ligand 1)
- CXCL2 (C-X-C motif chemokine ligand 2)
- CGB1 (chorionic gonadotropin subunit beta 1)
- CGB2 (chorionic gonadotropin subunit beta 2)
- VASN (vasorin)
- CGB8 (chorionic gonadotropin subunit beta 8)
- SCG5 (secretogranin V)
